# familial hypercholanemia pathway

Organism: Homo sapiens
Source: Rat Genome Database Pathway Ontology annotations
Evidence codes: EXP inferred from experiment

A condition characterized by elevated serum bile acid concentration that can be due to defects in any of several genes.

Genes annotated directly: EXP from SMPDB (17):
- ACOX2 (acyl-CoA oxidase 2)
- AKR1C4 (aldo-keto reductase family 1 member C4)
- AKR1D1 (aldo-keto reductase family 1 member D1)
- AMACR (alpha-methylacyl-CoA racemase)
- BAAT (bile acid-CoA:amino acid N-acyltransferase)
- CH25H (cholesterol 25-hydroxylase)
- CYP27A1 (cytochrome P450 family 27 subfamily A member 1)
- CYP39A1 (cytochrome P450 family 39 subfamily A member 1)
- CYP46A1 (cytochrome P450 family 46 subfamily A member 1)
- CYP7A1 (cytochrome P450 family 7 subfamily A member 1)
- CYP7B1 (cytochrome P450 family 7 subfamily B member 1)
- CYP8B1 (cytochrome P450 family 8 subfamily B member 1)
- HSD17B4 (hydroxysteroid 17-beta dehydrogenase 4)
- HSD3B7 (hydroxy-delta-5-steroid dehydrogenase, 3 beta- and steroid delta-isomerase 7)
- LIPA (lipase A, lysosomal acid type)
- SCP2 (sterol carrier protein 2)
- SLC27A5 (solute carrier family 27 member 5)

Identifier: PW:0002302
Synonyms: familial hypercholanemia disease pathway
Parent terms: is a inborn error of steroid metabolism pathway
